# Central memory T cell, Blood

Organism: Homo sapiens
Source: CellMarker 2.0
Tissue: Blood
Condition: normal

Marker genes (10):
- CD4 (CD4 molecule): experiment (PMID 30569273, 35013369, 35185925)
- CD8A (CD8 subunit alpha): reported as CD8; experiment (PMID 30569273)
- IL7R (interleukin 7 receptor): reported as CD127; experiment (PMID 35185925)
- SELL (selectin L): reported as CD62L; experiment (PMID 34989946, 35027754)
- CD3: experiment (PMID 35013369, 35185925)
- CD27 (CD27 molecule): experiment (PMID 33224147, 33688002)
- CCR7 (C-C motif chemokine receptor 7): experiment (PMID 30569273, 31229595, 32973793, 33688002, 34802108, 35013369, 35185925, 35386690)
- PASK (PAS domain containing serine/threonine kinase): experiment (PMID 32286271)
- CD45RO: experiment (PMID 30569273, 32973793, 35013369, 35386690)
- CD45RA: experiment (PMID 35185925)

Cell Ontology: CL:0000813
Papers: Treatment of type 1 diabetes with teplizumab: clinical and immunological follow-up after 7 years from diagnosis. Diabetologia 2019 (PMID 30569273) | Characterization of antibody and memory T-cell response in H7N9 survivors: a cross-sectional analysis. Clinical microbiology and infection : the official publication of the European 2019 (PMID 31229595) | Single-cell transcriptomics identifies an effectorness gradient shaping the response of CD524 + T cells to cytokines. Nature communications 2020 (PMID 32286271) | Blood Lymphocyte Subsets for Early Identification of Non-Remission to TNF Inhibitors in Rheumatoid Arthritis. Frontiers in immunology 2020 (PMID 32973793) | Improved Standardization of Flow Cytometry Diagnostic Screening of Primary Immunodeficiency by Software-Based Automated Gating. Frontiers in immunology 2020 (PMID 33224147) | Cell-Associated HIV-1 Unspliced-to-Multiply-Spliced RNA Ratio at 12 Weeks of ART Predicts Immune Reconstitution on Therapy. mBio 2021 (PMID 33688002) | Immunological Evaluation of Patients Affected with Jacobsen Syndrome Reveals Profound Not Age-Related Lymphocyte Alterations. Journal of clinical immunology 2021 (PMID 34802108) | Antiviral T-Cell Frequencies in a Healthy Population: Reference Values for Evaluating Antiviral Immune Cell Profiles in Immunocompromised Patients. Journal of clinical immunology 2022 (PMID 34989946)
